AMHR2 (Homo sapiens): relations recorded in MSigDB transcription factor motif sets

AMHR2 has its expression controlled by CRX; GATA1; GATA3; LMO2; MAZ; RFX1; RXRB; SP1.